RUNDC1 (Homo sapiens): relations recorded in curated interaction databases

RUNDC1 interacts with ALOX5 (IntAct/BioGRID) [PMID 28514442, 33961781]; CCDC183 (IntAct/BioGRID) [PMID 26186194, 28514442, 33961781]; DNAI7 (IntAct/BioGRID) [PMID 28514442]; DUSP16 (BioGRID) [PMID 33961781]; EEF1AKMT3 (BioGRID) [PMID 33961781]; EFNA4 (BioGRID) [PMID 33961781]; ENPP6 (IntAct/BioGRID) [PMID 26186194, 28514442, 33961781]; ESR2 (BioGRID) [PMID 29509190]; INSYN2A (IntAct/BioGRID) [PMID 28514442, 33961781]; KCNE3 (BioGRID) [PMID 33961781]; TNKS (IntAct/BioGRID) [PMID 35044719]; TP53 (BioGRID) [PMID 32807901].